Organism: Homo sapiens
Source: Probes & Drugs

Targets (12):
- SLK (STE20 like kinase): inhibitor; biochemical pActivity 5.65
- TEK (TEK receptor tyrosine kinase): biochemical pActivity 7.92
- MAPK13 (mitogen-activated protein kinase 13): biochemical pActivity 5.39
- FGFR1 (fibroblast growth factor receptor 1): biochemical pActivity 5.01
- KDR (kinase insert domain receptor): biochemical pActivity 5.82
- TGFBR1 (transforming growth factor beta receptor 1): inhibitor; biochemical pActivity 5.9
- MAPK14 (mitogen-activated protein kinase 14): biochemical pActivity 5.39
- CSF1R (colony stimulating factor 1 receptor): biochemical pActivity 6.26
- MAPK11 (mitogen-activated protein kinase 11): biochemical pActivity 5.39
- ACVR1B (activin A receptor type 1B): inhibitor; biochemical pActivity 6.54
- MAPK12 (mitogen-activated protein kinase 12): biochemical pActivity 5.39
- STK10 (serine/threonine kinase 10): inhibitor; biochemical pActivity 5.7

Compound: SB-630812
